FUOM
Homo sapiens, Harmonizome dataset Pathway Commons Protein-Protein Interactions

fucose mutarotase.  (NCBI Entrez Gene Database, 282969)

Link: http://www.ncbi.nlm.nih.gov/gene/282969
Set type: interacting protein
Association: protein-protein associations from low-throughput or high-throughput protein-protein interaction data
Measurement: association by data aggregation

Genes (20):
- ARCN1 (archain 1 coat protein complex I subunit delta)
- COPA (coat protein complex I subunit alpha)
- COPB1 (coat protein complex I subunit beta 1)
- COPB2 (coat protein complex I subunit beta 2)
- COPE (coat protein complex I subunit epsilon)
- COPG1 (coat protein complex I subunit gamma 1)
- COPG2 (coat protein complex I subunit gamma 2)
- COPZ1 (coat protein complex I subunit zeta 1)
- DHX15 (DEAH-box helicase 15)
- DHX16 (DEAH-box helicase 16)
- DHX33 (DEAH-box helicase 33)
- DHX38 (DEAH-box helicase 38)
- DHX40 (DEAH-box helicase 40)
- DHX8 (DEAH-box helicase 8)
- DNHD1 (dynein heavy chain domain 1)
- ERBB4 (erb-b2 receptor tyrosine kinase 4)
- GBA1 (glucosylceramidase beta 1)
- NUDCD1 (NudC domain containing 1)
- SLC34A2 (solute carrier family 34 member 2)
- VWA8 (von Willebrand factor A domain containing 8)
